Mizolastine H1-Antihistamine Action
Homo sapiens, SMPDB, Enrichment Map gene sets

Identifier: SMP0060230

Genes (8):
GNAQ GNB1 GNG2 HRH1 ITPR1 NFKB1 PLCB1 PRKCB
